Disease: neurodevelopmental disorder with ataxic gait, absent speech, and decreased cortical white matter
Species: Homo sapiens
Database: GenCC gene-disease validity submissions
Identifier: MONDO:0060624

Genes (1):
- RAB11B (RAB11B, member RAS oncogene family): moderate (autosomal dominant, Ambry Genetics); strong (autosomal dominant, Labcorp Genetics (formerly Invitae)) PMID:29106825 PMID:31674007; strong (autosomal dominant, G2P) PMID:29106825; strong (autosomal dominant, PanelApp Australia) PMID:29106825
